forearm
Mus musculus, Alliance of Genome Resources curated wild-type expression

Identifier: EMAPA:17417
Parent terms: is a zeugopod; part of arm
Child terms with annotated genes: forearm epithelium (1); forearm mesenchyme (196); forearm skin (2); radius (173); ulna (128); forearm muscle (5); forearm bone (198)
Aspect: anatomical structure
Further genes annotated only to more specific terms: 340

Genes expressed here (41):
- Acan (aggrecan): (TS23, immunohistochemistry) PMID:10579729
- Bglap (bone gamma carboxyglutamate protein): (TS23, RNA in situ) PMID:12538525
- Bglap2 (bone gamma-carboxyglutamate protein 2): (TS23, RNA in situ) PMID:12538525
- Col10a1 (collagen, type X, alpha 1): (TS23, immunohistochemistry) PMID:10579729; (TS23, RNA in situ) PMID:12538525; 1 more
- Col2a1 (collagen, type II, alpha 1): (TS23, immunohistochemistry) PMID:10579729
- Comp (cartilage oligomeric matrix protein): (TS23, immunohistochemistry) PMID:10579729
- Cxcl12 (C-X-C motif chemokine ligand 12): (TS21, RNA in situ) PMID:21038449
- Cxcl14 (C-X-C motif chemokine ligand 14): (TS21, RNA in situ) PMID:21038449
- Etv4 (ets variant 4): (TS20, RNA in situ) PMID:19384958
- Gsc (goosecoid homeobox): (TS20, RNA in situ) PMID:8101169
- Hoxa10 (homeobox A10): (TS20, RNA in situ) PMID:24465181
- Hoxa11 (homeobox A11): (TS20, RNA in situ) PMID:24465181
- Hoxa4 (homeobox A4): (TS20, RNA in situ) PMID:24465181
- Hoxa9 (homeobox A9): (TS20, RNA in situ) PMID:24465181
- Hoxd9 (homeobox D9): (TS23, RNA in situ) PMID:21267068
- Hspg2 (perlecan (heparan sulfate proteoglycan 2)): (TS23, immunohistochemistry) PMID:10579729
- Igf1 (insulin-like growth factor 1): (TS22, RNA in situ) PMID:10926090; (TS21, RNA in situ) PMID:10926090
- Igfbp2 (insulin-like growth factor binding protein 2): (TS21, RNA in situ) PMID:10926090
- Ihh (Indian hedgehog): (TS22, RNA in situ) PMID:12538525; (TS24, RNA in situ) PMID:14516672; 1 more
- Lmx1b (LIM homeobox transcription factor 1 beta): (TS22, RNA in situ) PMID:9362463
- Lpar4 (lysophosphatidic acid receptor 4): (TS20, RNA in situ) PMID:18924241
- Matn1 (matrilin 1, cartilage matrix protein): (TS23, immunohistochemistry) PMID:10579729
- Matn3 (matrilin 3): (TS23, immunohistochemistry) PMID:10579729
- Mmp17 (matrix metallopeptidase 17): (TS22, knock-in reporter) PMID:28926609; (TS20, knock-in reporter) PMID:28926609
- Myog (myogenin): (TS20, RNA in situ) PMID:15366017
- Nkx3-2 (NK3 homeobox 2): (TS20, RNA in situ) PMID:31169497
- Pkdcc (protein kinase domain containing, cytoplasmic): (TS21, RNA in situ) PMID:23792766
- Ptch1 (patched 1): (TS23, RNA in situ) PMID:12538525; (TS20, RNA in situ) PMID:9882503
- Pth1r (parathyroid hormone 1 receptor): (TS23, RNA in situ) PMID:12538525; (TS22, RNA in situ) PMID:12538525
- Rab28 (RAB28, member RAS oncogene family): (TS20, RNA in situ) PMID:31169497
- Runx2 (runt related transcription factor 2): (TS23, RNA in situ) PMID:12538525
- Scx (scleraxis scleraxis bHLH transcription factor): (TS21, RNA in situ) PMID:21038449; (TS20, RNA in situ) PMID:19384958
- Sox9 (SRY (sex determining region Y)-box 9): (TS20, RNA in situ) PMID:25641697
- Spry1 (sprouty RTK signaling antagonist 1): (TS20, RNA in situ) PMID:19384958
- Spry2 (sprouty RTK signaling antagonist 2): (TS20, RNA in situ) PMID:19384958
- Tppp3 (tubulin polymerization-promoting protein family member 3): (TS26, RNA in situ) PMID:19235716
- Trps1 (transcriptional repressor GATA binding 1): (TS24, RNA in situ) PMID:14516672
- Vegfa (vascular endothelial growth factor A): (TS21, knock-in reporter) PMID:11934855
- Wnt2 (WNT family member 2): (TS23, RNA in situ) PMID:19185060
- Wnt5a (WNT family member 5A): (TS22, RNA in situ) PMID:12538525
- Zfp704 (zinc finger protein 704): (TS22, knock-in reporter) PMID:17693064
